microRNA set: SORL1
Species: Homo sapiens
Database: miEAA, miRTarBase mature

microRNAs (2):
hsa-miR-127-5p, hsa-miR-1229-3p
